microRNA set: diencephalon morphogenesis
Species: Homo sapiens
Database: miEAA, miRPathDB GO Biological process mature

microRNAs (1):
- hsa-miR-6083
